BVES (Homo sapiens): relations recorded in curated interaction databases

BVES interacts with CALM1 (BioGRID) [PMID 33961781]; CALM2 (BioGRID) [PMID 33961781]; CALM3 (BioGRID) [PMID 33961781]; CCDC47 (BioGRID) [PMID 35271311]; CPNE2 (BioGRID) [PMID 33961781]; DCX (BioGRID) [PMID 33961781]; DUSP5 (BioGRID) [PMID 28675297]; HNRNPL (BioGRID) [PMID 28611215]; HSPB1 (IntAct/BioGRID) [PMID 25277244]; ITPRIPL1 (BioGRID) [PMID 33961781]; MKRN2 (BioGRID) [PMID 32460013]; NPW (BioGRID) [PMID 33961781]; RNF123 (IntAct/BioGRID) [PMID 26186194, 28514442]; TTYH1 (BioGRID) [PMID 33961781]; UBAC1 (IntAct/BioGRID) [PMID 26186194, 28514442].